# RQC-trigger complex

Organism: Homo sapiens
Source: Gene Ontology annotations
Aspect: cellular component
Evidence codes: IBA biological aspect of ancestor; IDA direct assay; IEA electronic annotation

A ribosome disassembly complex which dissociates stalled ribsome subunits as part of the ribosome quality control pathway. RQT complex is composed of a RNA helicase-family protein yeast Rqt2 (human ASCC3), a ubiquitin-binding protein yeast Rqt3, (human ASCC2), and Rqt4 (human TRIP4). The human complex has an additional component protein ASCC1 and can act as a transcriptional coactivator by interacting with transcription factors such as NF-kappa B.

Genes annotated directly (3):
- ASCC2 (activating signal cointegrator 1 complex subunit 2): part of, IDA PMID:12077347
- ASCC3 (activating signal cointegrator 1 complex subunit 3): part of, IDA PMID:12077347; IEA
- TRIP4 (thyroid hormone receptor interactor 4): part of, IDA PMID:12077347; IEA; IBA

Identifier: GO:0180022
Synonyms: activating signal cointegrator 1 complex; ASC-1 complex; RQT complex
Parent terms: is a protein-containing complex
